Structure: adult
Species: Drosophila melanogaster
Database: Alliance of Genome Resources curated wild-type expression
Description: Organism at any stage after completing eclosion.
Identifier: FBbt:00003004
Parent terms: is a organism
Child terms with annotated genes: adult tagma (5586); adult segment (1213); adult tracheal system (33); adult digestive system (254); adult circulatory system (1254); adult adipose system (223); adult endocrine system (197); adult muscle system (157); adult nervous system (1427); adult sense organ (587); ovary (1077); oviduct (32); genital chamber (30); testis (1666); male accessory gland (69); ejaculatory duct (50); vas deferens (37); adult integumentary system (597); adult excretory system (107); appendage (505); adult FLAa3 lineage clone (2); adult CREa1 lineage clone (1); adult SMPad1 lineage clone (2); adult SLPa&l1 lineage clone (1); adult VPNl&d1 lineage clone (1); adult WEDa2 lineage clone (1); adult DM1 lineage clone (2); adult SMPpd1 lineage clone (1); adult ALl1 lineage clone (14); adult SMPpv1 lineage clone (1); adult LHl2 lineage clone (1); adult ALv2 lineage clone (1); adult ALlv1 lineage clone (1); adult DM5 lineage clone (1); adult AOTUv4 lineage clone (2); adult VLPl&p1 lineage clone (1); adult WEDd2 lineage clone (1); adult VLPl&d1 lineage clone (1); adult DL2 lineage clone (7); adult ALad1 lineage clone (7); adult DM3 lineage clone (9); adult VLPl1 lineage clone (1); adult PSa1 lineage clone (1); adult SMPpv2 lineage clone (1); adult DM2 lineage clone (2); adult AOTUv3 lineage clone (1); adult VLPa2 lineage clone (1); adult EBa1 lineage clone (20); adult DM6 lineage clone (7); adult VLPa1 lineage clone (1); adult SMPad3 lineage clone (2); adult DL1 lineage clone (5); adult ALv1 lineage clone (7); adult VLPp1 lineage clone (1); adult SMPad2 lineage clone (2); adult VLPl2 lineage clone (1); adult SLPpl1 lineage clone (1); adult VLPd1 lineage clone (6); adult SLPav2 lineage clone (1); adult WEDd1 lineage clone (1)
Further genes annotated only to more specific terms: 6893

Genes expressed here (3):
- inc (insomniac): (adult stage, northern) PMID:22196332; (adult stage, western) PMID:22196332
- dsx (doublesex): (adult stage, in situ reporter) PMID:27855059
- Ir60a (Ionotropic receptor 60a): (adult stage, in situ reporter) PMID:30315166
